# Oculoectodermal syndrome

Organism: Homo sapiens
Source: Orphanet rare diseases and associated genes

A rare ectodermal dysplasia syndrome characterized by aplasia cutis congenita and epibulbar dermoids. Affected individuals present mostly with multiple, asymmetrically distributed, hairless, non scarring, atrophic, congenital scalp lesions and unilateral or bilateral epibulbar dermoids with or without other ocular anomalies (including strabismus, nystagmus, microcornea, and microphthalmia). Eyelid coloboma, acrochordons, linear/cutaneous hyperpigmentation, mostly following Blaschko lines, can also be present. Giant cell granulomas of the jaws and nonossifying fibromas of the long bones are commonly observed in individuals starting from 5 years old. Additional and variable clinical features including growth failure, neurodevelopmental delay, epilepsy, learning difficulties, behavioral abnormalities, lymphedema, macrocephaly, cardiovascular defects, facial asymmetry and mild dysmorphism were reported in some patients.

Associated genes (1):
- KRAS (KRas proto-oncogene, GTPase): disease-causing somatic mutation(s), PMID:25808193

Identifier: ORPHA:3339
Parent terms: is a Ectodermal dysplasia syndrome
